Transcription factor: STAT4 (signal transducer and activator of transcription 4)
Species: Homo sapiens
Database: ChEA3 tissue library, all tissues
Content: genes co-expressed with the factor in samples of this tissue

Co-expressed genes (300):
GPR171, MTCYBP32, RPS20P15, ARHGAP15, CLEC2D, TRIM4, CYTIP, BZW1P1, GBP2, C2orf66, DIPK1A, RPL5P15, MTND5P26, TNIP3, IL10RA, SPDYE7P, RP11-75L1.2, UBE2F-SCLY, ISG20, GAB3, IL2RA, TPI1P3, PRKCH, B2M, TNFAIP8,
KLRK1, TRAV4, ATP8A2P2, CARF, STK17B, SLAMF1, PCED1B, KLRD1, SP100, THEMIS, CD3D, TRGV10, KDM8, TRAC, TRBC2, TRGC2, PPIAP28, IL2RG, SAMSN1, RP11-705C15.2, CD3E, CD2, IL17F, RP4-742C19.12, RUNX3,
TRAT1, PARP8, MED27, SH2D2A, JAK3, GBE1, PYHIN1, SELL, SP110, GIMAP5, GIMAP7, TNFRSF9, ZC3H12D, APOBEC3G, IL15RA, TNFSF8, GPR65, TRAF1, NKG7, UTP4, CD44, OXSM, CD53, GMFG, PTPRC,
PSME1, CD28, ETV7, KLRF1, RP5-1097F14.1, CD3G, SNRPGP5, IFI35, IL7R, BATF, RASGRP1, RPL30P5, SLAMF7, LCP2, HMGB3P32, LAG3, IL22, ITK, IL10, IL32, PRF1, AC073465.3, CREM, RASSF5, P2RY10,
OASL, RP4-614C10.3, RHOH, TNFRSF1B, TRBC1, NINJ1, DENND4A, CD247, SH2D1A, PRORY, IL18RAP, SPCS2P4, CD96, RP11-345P4.6, RPL9P32, ZC3HAV1, CYTH1, RP3-468K18.6, TNF, SYTL3, STAT5A, CTLA4, IL27, IL12RB1, CD274,
IL1RN, HCLS1, PLEKHA3P1, GIMAP4, CCL3, APOBEC3C, PHF11, CCR5, SDHDP2, CD69, TIGIT, TRBV2, BIRC3, PAX4, CXCR6, EHD1, IL16, HLA-E, NFKB1, TAP1, GAPDHP58, NLRC5, CASP8, GHITM, TRGJ1,
TRGJ2, TRBV21-1, PPIAP15, RPL5P31, TRIM21, ARHGDIB, IRF1, RP11-58K22.2, WIPF1, DOCK10, RP13-93L13.2, NT5CP2, TRGC1, PSME2, MTFMT, RPS3AP32, CDC42SE2, RP11-402J7.2, CCL3L3, RP11-112N19.2, TRAF3IP3, WARS1, PSMB9, MX2, NT5CP1,
ACOD1, RNF19B, GZMB, GPR132, IKZF1, KLRG1, EEF1A1P16, TANK, RP11-488L18.1, ADORA2A, SQOR, SASH3, ARRDC2, RAD1P1, RP11-204C16.4, MTND2P8, GBP4, RP1-273G13.2, NDUFV2P1, AOAH, RAC2, USP4, TRIM22, RP11-439L8.2, LILRB2,
POLG2, RNF125, NFKBIA, ARPC2, CD52, SOCS1, LILRB4, EEF1A1P29, CYLD, DHX58, CD7, NPM1P2, SLFN5, FYB1, SP140, RPL21P50, IKZF3, TAGAP, GBP1, PTPN1, SHFL, TNFRSF4, EMBP1, RPL7AP14, DENND2D,
ALOX5AP, ARAP2, CTD-2192J16.15, XAF1, PTGER2, SPDYE1, TNFAIP3, MMP19, CCL5, RP11-256G5.1, ICAM1, PSMB8, MAPK13, CD48, SNRPCP10, SLC25A5P1, AMPD3, NIPAL4, NPM1P9, RP11-274E7.2, ABI1, CASP4, CH17-13I23.1, MLKL, UBASH3A,
RP1-153P14.3, S1PR1, DAZAP2, UCP2, SELENOF, TRADD, ZBTB32, CRTAM, FRMD8, LPXN, CD4, AKNA, IFIH1, APOL3, EEF1A1P28, RSAD2, ARHGEF3, CTD-2122P11.1, MOB3C, ANKRD44, CASP1, PIK3R5, CCR7, SHLD1, SLA2,
LITAF, LAT, LCK, GBP5, RPL3P7, JAML, SLAMF6, GVINP1, ZC3H12A, TRBV5-4, PLAAT4, KLRC4-KLRK1, EVI2A, RP11-336N8.3, BCL2A1, CDC42SE1, SEPTIN1, RNF103-CHMP3, AC009950.1, RHOG, SOCS3, CCL3L1, IL27RA, NLRC3, DDX60L
